Relations of Homo sapiens POLB in MSigDB transcription factor motif sets, through Pathway Commons

POLB has its expression controlled by CREB1; E4F1; PAX3; SOX9; SP1.